tRNA surveillance
Pseudomonas aeruginosa PAO1, Gene Ontology annotations

The set of processes involved in identifying and degrading defective or aberrant tRNAs.

Identifier: GO:0106354
Parent terms: is a tRNA decay; is a RNA surveillance
Aspect: biological process
Evidence codes: IBA biological aspect of ancestor

Genes annotated directly (1):
- cca (multifunctional tRNA nucleotidyl transferase/2'3'-cyclic phosphodiesterase/2'nucleotidase/phosphatase): involved in, IBA
